Organism: Gallus gallus
Source: Gene Ontology annotations
Aspect: biological process
Evidence codes: IEA electronic annotation; IMP mutant phenotype; ISS sequence or structural similarity

Genes annotated directly (3):
- SHH (sonic hedgehog): involved in, IMP (occurs in ciliary marginal zone) PMID:15759272
- TRIM71 (tripartite motif containing 71): involved in, ISS
- SIX3 (SIX homeobox 3): involved in, IEA; ISS

Further genes annotated to more specific terms (24):
- NAP1L1 (nucleosome assembly protein 1 like 1)
- SBNO1 (strawberry notch homolog 1)
- RASSF10 (Ras association domain family member 10)
- KDM1A (lysine demethylase 1A)
- TOX (thymocyte selection associated high mobility group box)
- APPL2 (adaptor protein, phosphotyrosine interacting with PH domain and leucine zipper 2)
- A0A8V0YYW8
- LRP2 (LDL receptor related protein 2)
- FZD9 (frizzled class receptor 9)
- SMAD6 (SMAD family member 6)
- LRRK2 (leucine rich repeat kinase 2)
- ZNF335 (zinc finger protein 335)
- DLL4 (delta like canonical Notch ligand 4)
- LHX2 (LIM homeobox 2)
- GDPD2 (glycerophosphodiester phosphodiesterase domain containing 2)
- PROX1 (prospero homeobox 1)
- CNTF (ciliary neurotrophic factor)
- DISC1 (disrupted in schizophrenia 1)
- CNTFR (ciliary neurotrophic factor receptor)
- KDM2B (lysine demethylase 2B)
- DISP3 (dispatched RND transporter family member 3)
- CTNNB1 (catenin beta 1)
- FZD3 (frizzled class receptor 3)
- DCT (dopachrome tautomerase)

GO term: regulation of neural precursor cell proliferation
Any process that modulates the frequency, rate or extent of neural precursor cell proliferation.
Identifier: GO:2000177
Parent terms: is a regulation of cell population proliferation
Regulates: regulates neural precursor cell proliferation
Child terms with annotated genes: regulation of cell proliferation in dorsal spinal cord (1); regulation of oligodendrocyte progenitor proliferation (4); regulation of neuroblast proliferation (8); negative regulation of neural precursor cell proliferation (6); positive regulation of neural precursor cell proliferation (17)
